Organism: Mus musculus
Source: CellMarker 2.0
Tissue: Lung
Condition: normal

Marker genes (2):
- Lgr5 (leucine rich repeat containing G protein coupled receptor 5): experiment (PMID 31494092)
- Lgr6 (leucine-rich repeat-containing G protein-coupled receptor 6): experiment (PMID 31494092)

Cell type: Epithelial stem cell, Lung
Cell Ontology: CL:0000034
Papers: CD49f high Defines a Distinct Skin Mesenchymal Stem Cell Population Capable of Hair Follicle Epithelial Cell Maintenance. The Journal of investigative dermatology 2019 (PMID 31494092)
